Synaptic term: anterograde axonal transport
Species: Homo sapiens
Database: SynGO expert annotations, shown on human orthologs
Identifier: GO:0008089
Parent terms: under axonal transport
Child terms with annotated genes: anterograde axonal protein transport (2); anterograde axonal transport of neurotransmitter receptor complex (1)

Genes annotated directly (3):
- KIF21A (kinesin family member 21A): (Cultured neurons, Cell-free system, Intact tissue, Antibody, Over-expression, Confocal, IP + WB/MSMS, Y2H) PMID 22442075
- KIF2A (kinesin family member 2A): (Intact tissue, Antibody, Electron Microscopy, Biochemical fractionation, IP + WB/MSMS, Western blot) PMID 7535303
- RAB21 (RAB21, member RAS oncogene family): (Cultured neurons, Over-expression, Wide-field fluorescence) PMID 22705394

Further genes annotated to more specific terms (3):
- EXOC2 (exocyst complex component 2)
- FEZ1 (fasciculation and elongation protein zeta 1)
- NETO1 (neuropilin and tolloid like 1)
